Organism: Homo sapiens
Source: ChIP-Atlas target genes
Method: ChIP-seq peaks within 1 kb of the transcription start site, averaged over public experiments; at most 1,000 genes are listed

Genes ranked by mean peak score (1000):
GZF1, TMEM9, LZTFL1, DBI, C2orf76, RFFL, TANK, NDUFS4, PTPN12, NFE2L2, MIDEAS, PDAP1, BUD31, COTL1, GPR153, ABHD16A, ERI1, ETF1, MPG, KNL1, EID1, NFKBIA, ATP5MC2, ISG20, ABLIM2,
IL6R, TRIB1, RSU1, ABT1, NFX1, GMCL1, HNRNPF, TPT1, CHAC1, ABCF2, HIPK3, EEF1AKMT1, NDRG1, ESCO1, ATP5IF1, SPRY4, EIF4A1, STK40, PUSL1, ACAP3, CUL2, PRPF38A, ORC1, PDGFRA, NISCH,
UBE2F, RNF149, CDC7, RAD23B, SNX27, SMARCA2, ATF3, PCF11, SOAT1, DRAM1, MRPS15, MBD4, IFT122, ARHGAP24, ETFDH, EEF1AKMT4-ECE2, EEF1AKMT4, ALG3, C4orf46, RBM45, SERPINB8, ALPK1, CUEDC1, RPL24, IRF2,
ABCG1, ZNF766, CCNG2, XRCC5, TIMM44, HDAC11, PEAK1, HMG20A, BDP1, NUP35, SCLT1, C4orf33, HSD17B11, POLQ, DTNA, PEX16, HNRNPH1, SMIM14, TNFRSF1A, CLPB, MRC2, MLLT11, CDC42SE1, GFOD1, ARNT,
CSTF1, AURKA, IARS1, LTBR, CCNL1, EFR3A, ADAR, RRBP1, SLC9B1, COQ10B, FLOT1, PYCR1, CLDN12, RDH11, UBB, USP3, E2F2, PRRG4, PHF3, GBE1, POC1A, SLC7A11, ZBTB44, NCOA7, SLPI,
CFAP418, ZNF641, PNN, CHCHD5, LIN37, STAU1, DDX27, C1RL, SLC40A1, ATG7, DDRGK1, XRN2, FNBP4, FAM111A, SGPP1, PSMA1, PNP, CLGN, ASNSD1, ASDURF, PLEKHG2, TIMM13, PFN1, TXNDC9, CAMK2G,
TIGD2, MTHFD1L, STAT6, UBE2D3, NDUFS7, H3C15, H3C14, HDAC5, E4F1, KLHL24, GOT1, CISD1, RPL26, S100A12, ZCWPW2, AZI2, SEPHS2, FBXO32, YBX3, CXCL2, ANKRD13D, ZNF221, SH2B2, KLHL12, MTO1,
SETD3, CCNK, HSPA9, IL1RAP, TBL1X, CHD1, IPMK, EIF1, CEP70, RPL13A, PGAP2, DMAC2, MATCAP2, PARD6A, ACD, CAST, VNN3P, MIB1, ANLN, DAGLB, MBNL1, NADK, MCTP1, RSRP1, SENP7,
GARS1, MED28, COQ5, ZCCHC3, MAP3K12, ARMC12, MRPS30, TPD52L2, TOMM5, HERPUD1, SDHAF3, NGLY1, MNT, MDP1, PRR13, HAL, PLEKHH3, ELP3, HERPUD2, DLX4, BRCA1, G3BP1, BRD4, DHRS3, PER1,
SUMF2, DDIT4, UGP2, RPRD2, SLC25A28, EIF2S3, TARBP2, CDCP2, RABEPK, ZNHIT2, TRIB3, TSFM, SLC17A5, SARS1, IQCB1, EAF2, MAP3K8, BEST1, PAFAH2, ASCC3, PTP4A1, MEIS1, SLF2, GPAT3, YARS1,
ADRM1, S100PBP, NRDC, TXNDC12, BTF3L4, PDLIM7, TMBIM4, TREM1, CARS1, VPS45, SUGP2, ARMC6, SLC45A4, TRAPPC5, ARL15, COX18, ELOVL3, DDIT3, TRPM7, AGTRAP, FBXO48, RHOQ, ATP6V1E2, COX20, APLF,
TNFAIP6, TMEM205, CCDC159, SLTM, SCOC, CIPC, PREPL, CAMKMT, FADS2, FADS1, FAM227B, DTWD1, WDR7, FDXR, FAM219B, ETV6, MAN1C1, PRRC2B, CALCOCO2, PCNX4, CHMP2A, CARD9, ZBED3, WDPCP, MDH1,
SNRPN, RSL24D1, SACK1A, GTPBP2, PARP8, CTR9, PCBP1, H2BC13, PSMB4, NARS1, RC3H2, EXOC6, WHR1, DXO, ITPRIP, UBAP1, COQ7, TTC39C, TMEM222, XBP1, HDLBP, SEPTIN2, HEATR5B, GPATCH11, SLC38A1,
PPIF, NCEH1, LUC7L2, FMC1-LUC7L2, FMC1, MC3R, LRIF1, TXNDC11, PTGS2, BMF, CAPS2, CRYAB, RAB7A, NFIL3, SESN2, RNF7, TARS1, SLC35D1, ODF2, ANKRD42, MAD2L1BP, WASHC5, NSMCE2, PSMB5, OSMR,
BCL6, EIF5A2, PMM1, CNIH4, IDH1, PTPRG, SNX21, SREK1, MRPS24, MLH1, EPM2AIP1, CYP19A1, FUT3, UBE2I, DHCR7, TRMT44, ACOX3, TMEM268, RAP1A, TCN1, RAB33B, DLX1, POLI, TMED5, CCDC18,
P2RY8, H2AC13, EIF2S2, CASP4, WASF1, CDC40, CEP162, LYRM1, DCUN1D3, GHITM, CATSPERZ, GGNBP2, CTSC, IRF2BP1, CYP24A1, HMBS, PALMD, HES4, NAB2, ZC3H12C, SDHAF1, PPP1R15B, GRB10, AHCYL1, H2AZ1,
DCUN1D5, WDR74, CXADR, PDS5A, EBPL, APOLD1, NFKBIZ, RPS3A, SENP8, MYO9A, HSD17B7, PRKACA, ELF1, NOL11, CFLAR, PRCP, DDIAS, IMPDH2, PTX3, LMO4, NDUFA12, RGS18, TRUB1, LCMT1, MED30,
SIAH1, HMGN4, RPIA, GPR137, PPP6R1, HBP1, HNRNPA3, STAT1, ZMAT2, TUT4, B3GAT3, ACOX2, SGK1, SFR1, CCDC90B, CLIC4, PATL1, DYNC2H1, PPARD, XPOT, NR1H3, CD68, STMP1, RBM7, C11orf71,
AKTIP, PIP4P1, RPL23, METTL14, AATF, HMOX1, RPA3, RAPGEF1, TMEM91, ZNF14, CAMP, KCNK1, PHLDB1, PIWIL2, SEC11A, ISL2, SMG8, TANC2, XRN1, ADAM9, P4HB, CYSTM1, ANKRD1, PRMT5, TM2D2,
RUVBL2, NSUN4, GYS1, PLTP, LIG4, ABHD13, RIN2, CEBPG, TRAPPC6A, BLOC1S3, TRMT112, CASS4, LONRF3, MCC, TNFSF13B, PDSS1, ULBP1, RPL6, PHPT1, CNOT12, SLC3A2, CEP63, ANAPC13, SHMT2, CBX4,
SKA1, RIMKLB, MARK2, TBC1D13, ZFAND3, LOC643802, MFAP4, RTN4, FGL1, MARS1, ARHGAP9, MIS18BP1, CDKL4, DHPS, ENGASE, GON4L, PTPN11, STRIP1, ERVMER34-1, H2BC21, H2AC21, H2AC20, DDX42, CCDC47, SRI,
SYT11, SLC35A5, ATG3, C1orf174, UBR4, NIBAN2, CSTA, CCDC9, HGSNAT, POLG, FAM241A, SEC62, ASNS, DKC1, STEAP4, MYL6, GM2A, PYCR2, CIROZ, KPNA7, EPB41, ZFP69B, ATP2B4, TRPM2, FBXL18,
SYNPO, RNF44, TMEM168, SFTPD, WBP4, TMCO6, FTL, SERPINB1, PLD1, ARAP3, ARHGAP45, ALOX5AP, PRPF3, GSDMC, SEC16A, C9orf163, GREB1, MMP2, PPIG, OCEL1, LCN2, ZNF429, USP36, KANSL1L, DUSP23,
AFG2B, MYPOP, GATM, RNF114, RASGRP2, VGLL4, TCF3, TBCCD1, POLD3, DNAJB11, RPS24, RNF145, TMEM267, TOP1, DCTN6, LOC400499, CAMK2D, TRIM2, PCBP2, C18orf63, IFI16, MRPL55, APBB1IP, DPY30, CSPP1,
TSPAN31, MATCAP1, CLCF1, USP43, NECAP1, CRLS1, KDM3A, PGM1, KCNE1, SLC7A1, PHLDB2, S100A9, ANP32B, CASP1, SETD7, TGIF1, H4C4, PSAT1, RPL9, LIAS, TRMT10B, HAUS6, SECISBP2, TMEM14C, NCR3LG1,
CHAF1A, PHC3, PDCD4, H4C15, H4C14, CEP20, YPEL5, KLHL15, INCENP, LSM14A, PRDX5, LMNB1, SLC8A1, PNPLA8, IFT74, DNM2, SACM1L, MVB12A, IL31RA, TMEM69, GPBP1L1, RAPGEF2, SPOCK2, HAUS4, RMDN2,
FSTL1, TM4SF20, BLTP3A, NRL, CLCN3, NTMT1, HPGDS, RAB20, BST2, JADE1, IWS1, ACBD4, LAMTOR4, DENND1B, OTUD7A, KIF18B, HCAR2, C1S, DIRAS3, PLRG1, TRIM7, ADGRG3, ARID3A, C18orf32, GBA1,
ZBTB10, PCDHGB4, LAPTM5, BSN, ALG13, RABIF, SMAD3, CSDE1, RALGDS, MORF4L2, UBE2J1, INHBE, FAM107B, SLC35A1, TNPO2, FANCI, ALG10, C1orf141, DCAF11, JUNB, TSEN15, SLC25A33, MGAT4A, ALG8, OPN3,
CHML, PRDX4, PUS10, PEX13, NOD2, ZBTB20, C15orf61, ATXN1L, TRPM6, NDUFS5, CHEK1, CREB5, NUMB, SLC2A14, ADAT2, FYN, HACD1, FGD4, TDP2, ACOT13, MTRNR2L2, PPP3CA, OTUD5, RASSF9, SYNGR1,
IL1RN, PEX3, FAM110A, RARRES1, PRR5L, ANKRD53, RPL34, SP2, SPRED2, FAM234B, FGFRL1, ACSL1, PELO, ITGA1, LARS1, HIVEP2, BLVRB, EHF, MRPL3, BCAT1, ZC3H11D, SPR, RNF19A, SLC67A1, SKIC8,
PCYOX1, SBF2, FNTA, GGCT, BHLHE40, S100A8, MDM4, SOCS2, HOXD11, ADPGK, PARD6B, ASCL2, C19orf48P, TMEM154, LARS2, CXCL1, IFIT1, DDX19B, SMPDL3B, MSL2, RPS6KB2, RABGEF1, FLOT2, REEP6, PCSK4,
HHIPL2, ZNF285CP, MAEL, AP3B2, PHB2, CYREN, RFX2, YAP1, SYNPO2, GBP3, SULT1A4, SULT1A3, SNX12, ZNF706, TRAF3IP3, GIN1, CASP9, PPIP5K2, APRT, STAT3, TM4SF4, PIP4P2, TRPC4AP, CCND3, SKIDA1,
OSM, PHIP, PGK1, FBXL13, ARMC10, RCBTB2, MEST, OIP5, NUSAP1, TTC14, DDX52, DHRS9, AARS1, AFAP1L1, MOSPD2, FANCB, KANSL1, C11orf42, H3-4, TNFRSF10B, HAVCR1, CORO7, BTG1, ABCD3, UBQLN1,
ZNF888, DDX60L, WASL, RUVBL1, SETD4, HNRNPC, SLC33A1, LARP1, MTRNR2L8, FBXO31, RPL31, PNPT1, MILR1, C3orf86P, NIFK, TMUB2, LYN, NUPR1, GOLT1A, ZNF460, ARMC5, NFKBIL1, ATP6V1G2, RPL21, SLC16A3,
GOLGA5, HBS1L, GLIPR1, ZAR1L, BRCA2, ARIH2, MYO10, FNTB, SLC23A1, PGC, COMMD9, SERPINB9, ZNF638, P4HA3, NUDT5, ANG, DNAJC28, ZNF548, ALDH3B1, MTHFD2L, MIA2, OGT, AFF1, DRC8, H2AZ2,
AKR1C1, ZNF436, GRAMD2B, MON1B, TMEM140, SPOP, ABCC3, RCAN1, RNASE4, MRPL44, OGDH, FKBP9, WHAMM, SGTA, CTH, KRTAP2-4, CALCB, AKR1C2, TAL1, ZC3HAV1, H4C6, DEFB1, PANK1, LTB4R, CIDEB,
CDC123, INPP5B, TMEM102, UPP1, CD274, AIG1, PARVG, TSNAXIP1, RANBP10, C21orf91, WDR25, WARS1, EFHD1, FMO4, RPL23A, LILRA2, MON1A, GALNT11, RPRD1A, PHGDH, ITPR3, TOM1L2, DRC3, LOC730098, CCL3,
LRMDA, PLXNB1, BCAR3, C9orf72, NPEPL1, ADIPOR1, ZBTB24, ENTPD4, CXCL8, PRDX6, RPAP1, SLC25A29, GPT2, FFAR2, ASB13, DEGS1, DOK3, COL21A1, MAML1, ATF6, SASH1, PWWP2A, PLAUR, MIER1, TRIM56,
IFRD1, SPIN1, BDNF, LAX1, FOCAD, NR3C1, C3, COX8A, IL1B, KCTD2, ATP5PD, RPL37, MAP1LC3B, ATP2C1, DAP, NIPA2, SPECC1, COQ2, TRAPPC11, RWDD4, THRA, MTHFD2, PRR7, SGO2, PRDM10,
SESTD1, AGTPBP1, TDRD10, SHE, BCL2A1, SPPL2A, QTRT2, CCDC191, USP1, RAB37, CNOT1, SIGLEC1, RAB11FIP1, HDGF, RPS6KA1, NUDCD2, HMMR, ZNF181, RRAGB, MSANTD4, VAMP1, SUMO2, MSL1, SLC1A4, RBPJ

Factor: CEBPB (CCAAT enhancer binding protein beta)
